negative regulation of purine nucleotide biosynthetic process
Escherichia coli K-12, Gene Ontology annotations

Any process that stops, prevents or reduces the frequency, rate or extent of purine nucleotide biosynthetic processes.

Identifier: GO:1900372
Synonyms: down regulation of purine nucleotide anabolism; down regulation of purine nucleotide biosynthesis; down regulation of purine nucleotide biosynthetic process; down regulation of purine nucleotide formation; down regulation of purine nucleotide synthesis; down-regulation of purine nucleotide anabolism
Parent terms: is a negative regulation of nucleotide biosynthetic process; is a regulation of purine nucleotide biosynthetic process; is a negative regulation of purine nucleotide metabolic process
Regulates: negatively regulates purine nucleotide biosynthetic process
Aspect: biological process
Evidence codes: IMP mutant phenotype

Genes annotated directly (1):
- purR (DNA-binding transcriptional repressor PurR): acts upstream of or within, IMP PMID:3058704
